GeneRIF Biological Term Annotations
Organism: Homo sapiens
Source: Harmonizome
Statements describing functions of genes distilled from biomedical publications

HPGD, SLCO2A1 (clubbing; Broadening of the soft tissues (non-edematous swelling of soft tissues) of the digital tips in all dimensions associated with an increased longitudinal and lateral curvature of the nails. (Human Phenotype Ontology, HP_0001217))
APOE, ITGAD, MAPT, NEFH (concussion)
ACKR1, FYB1 (fyb; FYN binding protein. The protein encoded by this gene is an adapter for the FYN protein and LCP2 signaling cascades in T-cells. The encoded protein is involved in platelet activation and controls the expression of interleukin-2. Three transcript variants encoding different isoforms have been found for this gene. [provided by RefSeq, Jul 2011] (NCBI Entrez Gene Database, 2533))
PIP5K1A, PIP5K1C (pi5ki)
COL1A1, GJB2, KCNQ3, NOG, SLC4A1, TECTA (conductive)
ANTXR1, PSMD4, VWF, XRCC6 (vwa)
DLX3, GHRL, GLYAT, IGFBP2, NKX3-2 (appendicular)
H1-1, HSPB8, IL11, IL11RA, ZNF350 (h11)
AGO2, BDNF, C1D, RDH11, TSN, TSNAX (translin)
NCS1, NMT1, PLA2G7 (myristoyl)
SOX5, SPAG6 (ssox5)
ATM, CHEK1, FDFT1, RASGRF1 (zoledronate)
H19, MIR675, RUNX1, RUNX2 (runt)
GSK3B, SGK3 (serine9)
MC4R, MT1A (cadaver)
ACE, CTBP2, KCNQ1, SCGB1A1, SFTPD (swimming; Self-propelled movement of an organism from one location to another through water, often by means of active fin movement. (Gene Ontology, GO_0036268))
OPRL1, OPRM1, PDYN, PNOC (nociceptin)
EIF4E, EIF4EBP1, MTOR, RPS6KB1 (p4ebp1)
KCNE1, KCNE3 (meniere)
CYP27A1, OGA, TGFBR3 (t110)
LMAN1, MCFD2 (lman1mcfd2)
ABCC8, CYP2C9, MMP9, NT5E, OLR1, VCAM1 (gliclazide)
GRM2, MTNR1B (p212)
MR1, MTNR1A (mr1a)
ABCB1, AGL, CPT2, RYR1, SLCO1B1 (myalgia; A tendency to experience muscle pain. (Human Phenotype Ontology, HP_0003326))
CMBL, PON1 (medoxomil)
CYP3A4, TP53, VDR (dihydroxyvitamin)
FGF2, HOXA10, HTT, NFE2L2, PIK3CA, SNCA (phosphoinositol)
CD24, CHRNA4, FOXP3, IL1B, IL2RA (smoldering)
DHFR, EIF4E (trimethoprim; An aminopyrimidine antibiotic whose structure consists of pyrimidine 2,4-diamine and 1,2,3-trimethoxybenzene moieties linked by a methylene bridge. (Chemical Entities of Biological Interest Ontology, CHEBI_45924))
